# AURKB (aurora kinase B)

Organism: Homo sapiens
Source: KEA3, HIPPIE library
Content: binding partners from HIPPIE

Interacting proteins (205):
AARS1, ABR, AJUBA, AKAP8, AMOT, ANKRD17, ANKZF1, APP, AURKA, AURKB, AURKC, BARD1, BCL2L11, BIRC5, BIRC6, BRCA2, BUB1B, CBX3, CBX5, CCDC8, CDC14B, CDC20, CDC27, CDC37, CDC5L,
CDC73, CDCA8, CDK1, CENPA, CENPC, CEP131, CEP152, CEP192, CIB1, CLINT1, CNTRL, CUL3, CUL7, CYLD, DCTN1, DCUN1D1, DDB1, DDX18, DDX24, DDX5, DDX54, DES, DHX37, DOCK7, DPM1,
DTL, DUSP6, EGLN3, EIF4EBP3, EIF4ENIF1, ENDOG, EP300, EVI5, FBXL2, FBXW7, FKBP5, FLOT1, FTH1, FZR1, GAS2L3, GFAP, GIGYF2, GRPEL1, GTF3C3, GTPBP4, H2AC20, H2BC21, HAGH, HASPIN, HBP1,
HDAC3, HDAC5, HECTD1, HERC2, HNRNPA1, HNRNPU, HSP90AA1, HSP90AB1, HSPA5, HSPA9, HSPD1, HYOU1, ILK, INCENP, IRS4, JUN, KAT5, KIF20A, KIF5B, KLHL13, KLHL21, KLHL9, LANCL1, LATS1, LATS2,
LNX1, LRPPRC, LRRK2, LYAR, MAP9, MAPK6, MAPRE1, MAPRE2, MAPRE3, MARK2, MFHAS1, MIA3, MICU1, MOGS, MRPS27, MTMR1, MYBBP1A, MYH14, NAT10, NCAPH, NDC80, NEDD8, NFKB1, NIM1K, NOC2L,
NPM1, NSL1, NSUN2, NUF2, NUP205, OFD1, PHKB, PICALM, PKM, PLEKHA5, POGZ, PPFIA1, PPM1B, PPP1CA, PPP1CC, PPP1R13L, PPP2CA, PPP2R1A, PPP6C, PRPF3, PRRC2C, PSMA3, PTPA, PUM1, RACGAP1,
RAD52, RASA1, RASSF1, RAVER1, RB1, RBM12B, RBM28, RCC2, RIF1, RIPK4, RPL10, RPS16, RPS27, RPS4X, RRP12, SEC16A, SEPTIN1, SGO1, SHARPIN, SKA1, SKA3, SKP2, SMARCC1, SNW1, SPAST,
STK3, STK4, SUGP2, SUGT1, SUMO1, SUMO2, SUMO3, SURF6, TACC1, TBC1D4, TBL3, TCEAL4, TFG, TGFBR1, TP53, TPX2, TTK, TUBA1A, TUBA1C, UBASH3B, UBB, UBE2I, UBR4, UBR5, USP14,
USP35, VRK1, XPO1, ZC3HAV1, ZFP30
